FOXO3 (forkhead box O3)
Homo sapiens, ChEA3 tissue library, circulatory

Content: genes co-expressed with the factor in samples of this tissue

Co-expressed genes (300):
NKTR N4BP2L2 ZBTB44 PHC3 MKLN1 SMG1 MAK SHOC1 DDHD1 SELENOP ZBTB25 ZBTB16 SERINC5 KMT2C SMCHD1 LHFPL5 MBD5 IKZF2 WDFY2 ARID1B BTNL9 KCNJ13 HELB BRWD1 SSBP2
SNRPGP18 ATM RP11-182I10.2 DMTF1 TXNIP RCOR3 LYST ZNF655 KCNT2 GPR155 PTAR1 ASB4 ZBTB37 LIFR IL16 ZDHHC17 FOXN3 RLIMP1 TRAPPC3L KDM7A TEX35 MPV17L POU5F2 RBL2 PDE7A
CD36 CYP46A1 NOTCH2NLA EBF1 AP000769.1 ZFAND5 KBTBD11 NCOA2 SERPINA10 STK3 CELF2 HIPK3 LOC100421166 GOLGA2P5 RPAP2 TC2N LNPEP TAPT1 B4GALNT2 CD163 TIGD1 ACSM2A ATXN7 UBN2 ALG13
CLEC4E LRRC37A3 SOX5 ZNF548 SPATA6L NPAP1 MON2 CYB5R4 TUT4 RP3-509L4.3 NXNL2 SZT2 USP15 SPATA6 ZNF233 SNX13 MYSM1 POLR1HASP MAF AQP7 CBLB IGFL2 SORL1 CREBZF RP11-231N9.1
RP11-157K17.5 ZNF37BP TSHZ2 ADGB CLN5 CSF3R RNPC3 FKBP5 NUDT16L2P KLRD1 ZNF439 MINDY2 HNRNPA1P76 RP3-340B19.5 OGA GLB1L3 CTD-2193P3.1 SLC11A1 ZNF471 DIP2C-AS1 RP11-437B10.1 KLF8 PTEN EPPIN PCDHA4
IRAK3 MED13L JAK2 SPARCL1 HELZ KANSL1 RBBP8P1 ZNF264 BCLAF3 MUC20 GPR18 ZEB2 SPEF2 ZNF44 NOPCHAP1 INTS6 ARL17B SHPRH N4BP2L1 DELEC1 LRRC37BP1 PCNX1 FMN1 PTGR2 CEP350
RP11-182I10.1 TTC34 RP11-2H8.4 LRRN2 AP002962.1 ADAM32 INO80D ARL17A PIAS1 PRDM5 ZNF615 TMEM45A ARHGAP10 ZNF506 KIAA0825 ADH1B NPIPB5 NF1 AC024560.3 ABO RP11-22B10.3 TMEM229B RPS20P22 ZDHHC15 ZNF529
RP5-1021I20.4 BCL6 SLC25A36 NUFIP2 GRK3 ZNF37A TPH2 FMO2 GLUL TRAJ27 OXNAD1 FAM13C BLOC1S6 CTD-2554C21.2 C9orf72 NIPBL ATP5MC2P3 RP11-453N18.1 ARHGAP26 SCART1 CCDC30 HSPE1P11 RP11-705C15.2 PFN1P2 IKZF3
RP11-288K12.1 DGKH GALR1 LRRC37A2 VNN3P SYN3 TRABD2A USP34 PGBD2 RP11-1023L17.1 RP11-203I2.2 BCL2 IGFL4 CREBRF ABCA6 SCAF11 RP11-749H20.3 CDKL5 ZNF154 TET2 CFL1P1 RP11-995C19.2 ANKRD10 FBXL4 ATP10B
ZNF445 RP11-33B1.1 RP11-646I6.3 TMC2 PNISR ASPA AC092881.1 LRRN3 GPR34 OLA1P3 ASH1L CCDC122 RNF217 HTN1 SMG1P1 ANGPTL1 RDH16 EYS DYRK2 AKR1B15 EFHC1 NFX1 EFCAB6 RP11-312P21.2 KCNV1
ARHGEF6 FAM151B BMS1P1 SYNE2 ZSCAN30 PDE6A RP11-484L7.2 PPM1B PHIP RP11-386I23.1 LECT2 ARHGAP15 RGMA REV3L OGT ACAP1 FNDC9 C11orf65 RP11-153M7.3 CCDC171 RP5-1049G16.4 CFAP69 TGFBR3 FBXL3 CAPS2
HLA-L ANKRD36BP2 ATOSA TEX9 CHP2 REL NPIPB4 CD302 CFLAR RP11-52I18.1 TRBJ1-5 SORCS1 KANSL1L AP3B2 EFCAB5 MAP3K2 RP11-798G7.4 CYP4F11 FGF13 CLMN AGO3 NPEPPS RP11-275F13.3 NTRK3 IKZF1
